Transcription factor: NKX32
Species: Homo sapiens
Database: ChEA3, ARCHS4 co-expression library
Content: the 300 genes whose expression follows the factor's most closely across public RNA-seq samples

Co-expressed genes (300):
GPR20, LRRC69, SCYL3, SLC25A48, DBN1, GLP2R, HEPACAM, ANO1, H3C1, IGDCC3, KANK2, MYO15A, PDE4C, WBP2NL, UGT1A8, SCIN, GAPDHP72, NBL1, COLEC10, USP40, ANKRD19P, OSR1, UBE2S, PITX1, UGT2B17,
KCNJ8, PLXDC1, SPOPL, SLC12A7, FOXD1, CCDC3, DNLZ, ILDR1, HIGD1B, SLC36A3, LDLRAD2, FOXF1, IRF2BPL, MBD3, IQGAP3, FOXC1, RPL36, GPLD1, MAZ, SAPCD2, ZNF703, HIC1, CACNA1H, FOXF2, SMTN,
RAD9A, LPAR4, MAGEA7P, SYDE1, IGKV3D-25, LMNB2, TUBBP8, ZNF503, ISYNA1, HOXD13, EDNRA, SAMD11, PKN3, SCARF2, IRAK1, HOXC11, ATP5F1A, HNRNPUL1, PRRC2A, CDT1, THOP1, SCRIB, ACTN4, ZNF598, UGT1A10,
RNF40, PRR12, ATAD3A, PHLDA3, ZNF512B, NOL4L, CORO1B, RUVBL1, NAA10, ALYREF, H2AX, VARS1, YBX1, UBA52, P2RY11, U2AF2, COL11A2, KPNB1, NKD2, KLHDC1, RALY, IGF2, HDGF, BOP1, LBX1,
RNF187, THAP7, SOX12, TRIM28, AQP7P3, POLR2L, DDX54, CLPTM1L, CARM1, NCLN, INTS1, TBX18, JUN, NELFB, ZNF768, NR2C2AP, INPPL1, ZMYND19, SHOX2, GNA11, SLC25A10, ZNF853, TRIP6, SCAMP4, PRKCSH,
HES1, RRP12, SSRP1, ABL1, HMGB3P23, NT5DC2, SIGLEC15, PTMS, RECQL4, PLCXD1, LIN52, ANKRD52, TBX1, TNRC18, CUEDC1, LRP3, ERF, COL9A1, BSND, GANAB, INCENP, SH2D7, SORBS3, HAND1, KIFC1,
LRP5, MYO1C, AKT1S1, FBXL19, BRICD5, NACC1, RGS5, HLCS, BARX1, KIRREL1, UPB1, CENPB, RPL8, NFATC4, CRIP1, ZNF282, EEF2, NR2F2, FANCD2, SCAF1, THY1, TCFL5, PYCR1, DLX4, PRPF19,
SMO, CYTH3, PPP1R14B, SLC2A4RG, LZTS2, RPP25, TRAF7, SLC4A2, LRRC59, MLLT1, E2F1, GIPC1, COL13A1, PTGIS, FKBP4, FLYWCH1, FOXM1, HNRNPL, CBX4, UBE2M, ADAMTS18, CDKN2C, EIF4G1, PCGF2, SLC27A4,
FGFRL1, ITGA1, NOC2L, STK11, SERPINA13P, AP1S1, DUS1L, B4GALT2, MYBL2, SKOR1, CPSF1, SF3A2, FKBP10, ARHGDIA, PALD1, IRF2BP1, CDK16, ENTR1, MEN1, HMGN1P14, HOXC6, LZTR1, P4HB, HNRNPAB, CDKN2A,
NOTCH3, PXDN, KDELR1, ATN1, HOXC10, NID1, SENP3, SRF, KIF18B, TONSL, CAD, SSBP4, CHRNA5, SH3GL1, EIF3B, KDM5C, TSSK5P, WIZ, CSNK1E, RPS2, PROSER1, RPL7L1, HOXA11, MTA1, HOXC9,
TMEM41A, TPTE2P1, BAG6, ADGRA2, PLOD3, SERPINH1, PTPA, RABAC1, PDAP1, NCAPD2, CALR, MAGEA6, SETD1A, AP3D1, ZNF969P, NDUFV3, SIX5, PLOD1, FOXP4, OXA1L, WDR5, RANGAP1, PIK3R2, POFUT1, IER5L,
ZNF70, RPL7A, INO80E, SPRY1, ENTREP3, LSM4, SF3B2, CLUHP4, DVL1, ZDHHC8, KHSRP, COL9A2, SMG5, STRN4, RPS10, SLC25A45, CBARP, KLF16, MRGBP, CALD1, MAST2, DHFR, HCFC1, SPRY4, TUBA1C
